PMC3696549 F10
Homo sapiens, Enrichr library PFOCR Pathways 2023

Study: PMC3696549
Set type: genes read from a pathway figure of a published paper
Resource: https://pfocr.wikipathways.org/

Genes (9):
- IGF2BP3 (insulin like growth factor 2 mRNA binding protein 3)
- TLR4 (toll like receptor 4)
- TGFBR2 (transforming growth factor beta receptor 2)
- SMAD7 (SMAD family member 7)
- MTOR (mechanistic target of rapamycin kinase)
- SMAD3 (SMAD family member 3)
- YAP1 (Yes1 associated transcriptional regulator)
- NANOG (Nanog homeobox)
- TGFBR1 (transforming growth factor beta receptor 1)
